# mRNA 3'-splice site recognition

Organism: Saccharomyces cerevisiae S288C
Source: Gene Ontology annotations
Aspect: biological process
Evidence codes: IBA biological aspect of ancestor; IGI genetic interaction; IMP mutant phenotype

Recognition of the intron 3'-splice site by components of the assembling U2- or U12-type spliceosome.

Genes annotated directly (3):
- ISY1 (Isy1p): involved in, IMP PMID:16103217; IBA
- PRP8 (U4/U6-U5 snRNP complex subunit PRP8): involved in, IMP PMID:10628969
- CDC40 (Cdc40p): involved in, IGI with PRP8 PMID:10628969; IGI with TAF14 PMID:15133121

Further genes annotated to more specific terms (2):
SNR7-L, SNR7-S

Identifier: GO:0000389
Synonyms: nuclear mRNA 3'-splice site recognition
Parent terms: is a mRNA splice site recognition
Child terms with annotated genes: alignment of 3' and 5' splice sites of mRNA (2)
